# PHENELZINE

Organism: Homo sapiens
Source: DGIdb

Targets (13):
- AOC3 (amine oxidase copper containing 3): inhibitor; GuideToPharmacology
- CYP1A2 (cytochrome P450 family 1 subfamily A member 2): DTC
- CYP2C19 (cytochrome P450 family 2 subfamily C member 19): DTC
- CYP2C8 (cytochrome P450 family 2 subfamily C member 8): inhibitor; GuideToPharmacology
- CYP2D6 (cytochrome P450 family 2 subfamily D member 6 (gene/pseudogene)): DTC
- CYP3A4 (cytochrome P450 family 3 subfamily A member 4): DTC
- EHMT2 (euchromatic histone lysine methyltransferase 2): DTC
- MAOA (monoamine oxidase A): inhibitor; GuideToPharmacology, TEND, TdgClinicalTrial
- MAOB (monoamine oxidase B): inhibitor; GuideToPharmacology, TEND, TdgClinicalTrial
- RAB9A (RAB9A, member RAS oncogene family): DTC
- SLC6A2 (solute carrier family 6 member 2): inhibitor; GuideToPharmacology
- SLC6A3 (solute carrier family 6 member 3): inhibitor; GuideToPharmacology
- SLC6A4 (solute carrier family 6 member 4): inhibitor; GuideToPharmacology
